Gene list: intestinal lipid absorption
Species: Homo sapiens
Database: Harmonizome dataset GO Biological Process Annotations 2025
Link: http://amigo.geneontology.org/amigo/term/GO:0098856
Set type: biological process
Association: gene-biological process associations from curated gene annotations
Measurement: association by literature curation

Genes (12):
- NPC1L1 (NPC1 like intracellular cholesterol transporter 1)
- NPC1 (NPC intracellular cholesterol transporter 1)
- ABCG5 (ATP binding cassette subfamily G member 5)
- CD36 (CD36 molecule (CD36 blood group))
- ABCG8 (ATP binding cassette subfamily G member 8)
- LDLR (low density lipoprotein receptor)
- FABP2 (fatty acid binding protein 2)
- UGCG (UDP-glucose ceramide glucosyltransferase)
- CEL (carboxyl ester lipase)
- LIMA1 (LIM domain and actin binding 1)
- SOAT2 (sterol O-acyltransferase 2)
- AKR1C1 (aldo-keto reductase family 1 member C1)
